Phenotype: Delayed epiphyseal ossification
Species: Homo sapiens
Database: Human Phenotype Ontology gene annotations
Identifier: HP:0002663
Synonyms: Delayed epiphyseal maturation; Delayed opacification of the epiphyses; Epiphyseal ossification delay
Parent terms: is a Abnormal epiphysis morphology; is a Abnormal epiphyseal ossification
Child terms with annotated genes: Delayed upper limb epiphyseal ossification (1); Delayed phalangeal epiphyseal ossification (2); Delayed proximal femoral epiphyseal ossification (18)

Genes with this phenotype in their diseases (26):
- CLCN5 (Cl-/H+ antiporter 5): X-linked recessive hypophosphatemic rickets (OMIM:300554); Dent disease type 1 (OMIM:300009)
- COL2A1 (collagen type II alpha 1 chain): Kniest dysplasia (ORPHA:485, very frequent); Kniest dysplasia (OMIM:156550)
- COL9A3 (collagen type IX alpha 3 chain): epiphyseal dysplasia, multiple, 3 (OMIM:600969)
- COMP (cartilage oligomeric matrix protein): Pseudoachondroplasia (ORPHA:750, frequent); pseudoachondroplasia (OMIM:177170); multiple epiphyseal dysplasia type 1 (OMIM:132400, 2/2); 1 more
- CYP19A1 (cytochrome P450 family 19 subfamily A member 1): Aromatase deficiency (ORPHA:91, very frequent)
- CYP27B1 (cytochrome P450 family 27 subfamily B member 1): Hypocalcemic vitamin D-dependent rickets (ORPHA:289157, very frequent); vitamin D-dependent rickets, type 1A (OMIM:264700)
- CYP2R1 (cytochrome P450 family 2 subfamily R member 1): Hypocalcemic vitamin D-dependent rickets (ORPHA:289157, very frequent); vitamin D hydroxylation-deficient rickets, type 1B (OMIM:600081)
- DDRGK1 (DDRGK domain containing 1): spondyloepimetaphyseal dysplasia, Shohat type (OMIM:602557); Spondyloepimetaphyseal dysplasia, Shohat type (ORPHA:93352, occasional)
- ESR1 (estrogen receptor 1): Estrogen resistance syndrome (ORPHA:785, very frequent)
- FGFR2 (fibroblast growth factor receptor 2): Apert syndrome (OMIM:101200, 1/3)
- GPX4 (glutathione peroxidase 4): spondylometaphyseal dysplasia, Sedaghatian type (OMIM:250220)
- IARS2 (isoleucyl-tRNA synthetase 2, mitochondrial): cataract-growth hormone deficiency-sensory neuropathy-sensorineural hearing loss-skeletal dysplasia syndrome (OMIM:616007, 1/1)
- INPPL1 (inositol polyphosphate phosphatase like 1): opsismodysplasia (OMIM:258480, 8/8)
- KIF22 (kinesin family member 22): Spondyloepimetaphyseal dysplasia with joint laxity, leptodactylic type (ORPHA:93360, frequent)
- KIF7 (kinesin family member 7): Multiple epiphyseal dysplasia-macrocephaly-facial dysmorphism syndrome (ORPHA:166024, very frequent)
- LONP1 (lon peptidase 1, mitochondrial): CODAS syndrome (OMIM:600373, 7/7)
- MIR140 (microRNA 140): spondyloepiphyseal dysplasia, nishimura type (OMIM:618618, 3/3)
- PAM16 (presequence translocase associated motor 16): autosomal recessive spondylometaphyseal dysplasia, Megarbane type (OMIM:613320, 4/4)
- PISD (phosphatidylserine decarboxylase): Liberfarb syndrome (OMIM:618889)
- PTH1R (parathyroid hormone 1 receptor): Eiken syndrome (ORPHA:79106, frequent); Eiken syndrome (OMIM:600002)
- RNU4ATAC (RNA, U4atac small nuclear): microcephalic osteodysplastic primordial dwarfism type I (OMIM:210710, 1/10)
- SLC34A3 (solute carrier family 34 member 3): hereditary hypophosphatemic rickets with hypercalciuria (OMIM:241530)
- SOX9 (SRY-box transcription factor 9): campomelic dysplasia (OMIM:114290, 1/5)
- TONSL (tonsoku like, DNA repair protein): SPONASTRIME dysplasia (ORPHA:93357, occasional)
- TRPV4 (transient receptor potential cation channel subfamily V member 4): Spondylometaphyseal dysplasia, Kozlowski type (ORPHA:93314, very frequent)
- VDR (vitamin D receptor): vitamin D-dependent rickets, type 2A (OMIM:277440)

Further genes annotated to more specific terms (17):
- KCNH1 (potassium voltage-gated channel subfamily H member 1)
- POU1F1 (POU class 1 homeobox 1)
- TPO (thyroid peroxidase)
- HESX1 (HESX homeobox 1)
- LHX4 (LIM homeobox 4)
- TSHR (thyroid stimulating hormone receptor)
- DUOX2 (dual oxidase 2)
- MATN3 (matrilin 3)
- PROP1 (PROP paired-like homeobox 1)
- SLC5A5 (solute carrier family 5 member 5)
- TSHB (thyroid stimulating hormone subunit beta)
- TG (thyroglobulin)
- DUOXA2 (dual oxidase maturation factor 2)
- LHX3 (LIM homeobox 3)
- B3GALT6 (beta-1,3-galactosyltransferase 6)
- IYD (iodotyrosine deiodinase)
- SLC13A1 (solute carrier family 13 member 1)
